Cytokine induced killer cell, Blood, Lymphoma
Homo sapiens, CellMarker 2.0

Papers: [Dendritic cells reduce the number and function of CD4+CD25+ cells in cytokine-induced killer cells]. Zhonghua yi xue za zhi 2006 (PMID 16405818)
Tissue: Blood
Condition: Lymphoma

Marker genes (2):
- CD3: experiment (PMID 16405818)
- NCAM1 (neural cell adhesion molecule 1): reported as CD56; experiment (PMID 16405818)
